Organism: Homo sapiens
Source: ChEA3, ARCHS4 co-expression library
Content: the 300 genes whose expression follows the factor's most closely across public RNA-seq samples

Co-expressed genes (300):
PEA15, IRX3, PTN, NPAS3, POU3F3, ADGRA1, SEMA5B, GBX2, HES5, TMEFF1, ZIC1, SOX1, TUBB2B, BASP1, PEG10, DCLK2, FGFBP3, IRX2, SOX2, TSPAN11, DTX4, AUTS2, DPYSL3, ARVCF, NES,
CNTFR, SOX21, RGMA, CRB2, DDR1, AFDN, SBK1, IRX5, NTRK2, AIG1P1, HES4, QKI, KIF1B, MARCKSL1, VANGL2, SEPTIN3, SOX3, FAM171A2, APP, VIM, RPS15AP38, BOC, MEX3A, GRIA1, EN2,
POU3F2, PTPRS, TUBA1A, CADM4, SDK1, COL1A2, ZNF618, PARD3B, MAP6, PCDHGB6, PLPPR3, NR2F1, TRIM67, HS6ST1, DPYSL5, RCOR2, IGFBP2, FZD3, EBF3, RAC3, EFS, LLGL1, TRIB2, FAM219A, ELAVL3,
MN1, RPS15AP18, PHF21B, CACNG7, B4GALNT4, PBX3, ANKRD13B, APC2, TENM2, PXDNL, NLGN2, DPYSL4, MIDN, FGF11, GRIN2D, DDAH2, TMEM8B, SCRN1, SOX12, OBSL1, CSNK1E, CDH4, RGMB, GPC2, CDON,
CTNND2, NSG2, DCLK1, RND2, CHST3, GTF2IP1, IGSF3, TTYH1, EFNB1, MRC2, CCDC160, KIF5C, EPHB2, MEGF8, FGFR1, IGF2BP2, ARHGAP21, GIGYF2, POU3F4, CRMP1, DRAXIN, NOVA1, SDC3, GREB1L, TENM3,
RPL17P25, ST8SIA2, LRRC4B, NKAIN1, ZMIZ1, CDH2, ZNF423, EXTL3, SIPA1L2, ARHGAP33, MAGED4B, CELF3, NDFIP1, CYP21A2, DTX3, IL17RD, PCDH8, NOTCH3, TTC3, RUFY3, TMEM178B, DGKZP1, MDFI, CRISPLD1, CHRNA7,
NCAM1, GAREM2, ZNF219, ZFAND3, TAS2R38, CTXN1, STMN4, DENND2A, MAP4K4, MMP15, RPL17P37, PCGF2, CBX1, DCHS1, DBN1, ZNF608, POU4F1, NDN, VPS37D, CACHD1, RASSF10, HMGCS1, SMARCA4, LYPD1, IGLON5,
ANO8, PALM, STOX2, TMEM200C, MTCL3, EFNB2, DACH1, GNB1, ID4, SDHC, LMX1B, TUBB3, CCDC112, SSBP3, LRRN1, GDF10, CELSR3, NYAP1, SMOC1, SDK2, PTPRD, GPR173, EPHB3, TNPO2, SCRT2,
DLGAP4, PTMS, PLXNA2, ELFN1, ABAT, UCHL1, FAM168A, LSS, PMM2, FIGN, NFATC4, VSTM2L, MAGED4, ADAMTS7, YWHAE, KHDRBS1, ABI2, SHC2, BSN, TCAF1, DALRD3, TTYH3, ROBO3, AGAP1, SEMA6A,
GNG2, GRIK5, NREP, NEO1, METRN, AGPAT4, PRR36, CLIP2, DAB2IP, SALL2, EBF2, SOX9, DYNLL2, NKAIN4, NUS1P2, ARK2C, FEZ1, TUBB2A, INSM1, NOTCH1, RAB11FIP3, FZD10, CNTN2, ZSCAN18, MYEF2,
FRMD4A, ELMOD1, TIMP2, RPS8, GPM6A, ZNF532, TSPAN18, CCDC8, RPL13, MAGEF1, MATCAP1, RPL27AP8, GDI1, DIRAS1, CELSR1, GPR153, PRRC2B, CTNNBIP1, MAP2, GPSM1, LRRC55, KIF21A, PTPRF, ZNF358, VEGFB,
SYT11, BRSK2, UBE2R2, ADGRG1, ZNF579, SREBF2, KBTBD11, ATN1, PIK3R2, GSK3B, FSCN1, GPC1, FAM171A1, TMEM132C, CELSR2, MAB21L3, PARD3, CHD4, GOLGA2P10, SCRT1, LIFR, ROBO1, VAV2, IGFBPL1, FNBP1L

Transcription factor: IRX1 (iroquois homeobox 1)
